Organism: Danio rerio
Source: Gene Ontology annotations
Aspect: molecular function
Evidence codes: IBA biological aspect of ancestor; IEA electronic annotation

Genes annotated directly (5):
- hs3st1: enables, IEA
- hs3st1l1: enables, IEA
- hs3st4: enables, IBA
- si:ch211-216b21.2 (si:ch211-216b21.2): enables, IBA
- si:dkey-121b10.7 (si:dkey-121b10.7): enables, IBA

GO term: [heparan sulfate]-glucosamine 3-sulfotransferase activity
Catalysis of the reaction: alpha-D-glucosaminyl-[heparan sulfate](n) + 3'-phosphoadenylyl sulfate = 3-sulfo-alpha-D-glucosaminyl-[heparan sulfate](n) + adenosine 3',5'-bisphosphate + H+.
Identifier: GO:0008467
Parent terms: is a heparan sulfate sulfotransferase activity
